Relations of Homo sapiens SGSH in curated interaction databases, through Pathway Commons

SGSH interacts with ARSA (BioGRID) [PMID 33961781]; C1QBP (BioGRID) [PMID 22939629]; CANX (BioGRID) [PMID 35271311]; CRISP2 (BioGRID) [PMID 33961781]; DISC1 (IntAct/BioGRID) [PMID 29961565]; DNAJB9 (BioGRID) [PMID 33961781]; FBXO2 (BioGRID) [PMID 33961781]; FBXO21 (BioGRID) [PMID 33961781]; FBXO6 (IntAct/BioGRID) [PMID 22268729, 26186194, 28514442, 32409323, 33961781]; GGH (BioGRID) [PMID 33961781]; HSPA5 (BioGRID) [PMID 33961781]; IDS (BioGRID) [PMID 33961781]; IGF2R (BioGRID) [PMID 33961781]; IL5RA (BioGRID) [PMID 33961781]; INSL4 (BioGRID) [PMID 33961781]; LMBR1L (BioGRID) [PMID 31073040]; LY86 (BioGRID) [PMID 33961781]; MFAP4 (BioGRID) [PMID 33961781]; NAAA (BioGRID) [PMID 26186194, 33961781]; NGLY1 (BioGRID) [PMID 33961781]; NMD3 (BioGRID) [PMID 33961781]; OGT (BioGRID) [PMID 32994395]; OXCT1 (BioGRID) [PMID 22939629]; PCNA (IntAct) [PMID 26030842]; PI15 (BioGRID) [PMID 33961781].
SGSH interacts with PLAUR (IntAct/BioGRID) [PMID 26186194, 28514442, 33961781]; PPT1 (BioGRID) [PMID 22939629]; PRDX2 (BioGRID) [PMID 22939629]; PRG2 (BioGRID) [PMID 33961781]; RRM1 (BioGRID) [PMID 22939629]; S100A16 (BioGRID) [PMID 22939629]; SDF2L1 (BioGRID) [PMID 33961781]; SIAE (BioGRID) [PMID 26186194]; SKP1 (BioGRID) [PMID 33961781]; SMAD2 (BioGRID) [PMID 33961781]; SUMF1 (IntAct/BioGRID) [PMID 15962010, 33961781]; SUMF2 (IntAct) [PMID 15962010]; TGOLN2 (BioGRID) [PMID 35696571]; TMEM25 (BioGRID) [PMID 26186194]; TRIM67 (BioGRID) [PMID 36215168].